# abnormal renal filtration rate

Organism: Mus musculus (genes given as human orthologs)
Source: Harmonizome dataset MPO Gene-Phenotype Associations
Set type: phenotype
Association: gene-phenotype associations from phenotyping studies of knockout mice
Measurement: association by various assays depending on phenotype

altered ability of the kidneys to remove substances from the plasma for excretion in a specific period of time (Mammalian Phenotype Ontology, MP_0005556)

Genes (25):
ADCY6, ADM, AGT, AGXT, APRT, ARHGDIA, ASL, BRAF, CRIM1, GUCA2B, HNF1A, HP, KCNK5, LEPR, LIN7C, MAS1, PIK3C2A, SLC12A1, SLC14A1, SLC23A1, SLC4A1, SLC5A2, UMOD, VAV2, VAV3

Link: http://www.informatics.jax.org/searches/Phat.cgi?id=MP:0005556
